Gene list: positive regulation of RNA interference (GO:1900370)
Species: Drosophila melanogaster
Database: FlyEnrichr library GO Biological Process GeneRIF
Set type: genes linked to the term through PubMed papers that mention both

Genes (17):
192347 5-HT7 AGO2 Atpalpha CrebA dom Fur1 glec GNBP3 mirr N Pax shi Sirt1 Spn42Dd Tl ttk
